# GAAUUGU

Organism: Homo sapiens
Source: miEAA, miRBase Seed family mature

microRNAs (1):
hsa-miR-219a-2-3p
